Organism: Candida albicans SC5314
Source: Gene Ontology annotations
Aspect: biological process
Evidence codes: IEA electronic annotation

Genes annotated directly (1):
- PRM1 (pheromone-regulated protein): acts upstream of or within, IEA

GO term: regulation of plasma membrane sterol distribution
Any process that modulates the proportions or spatial arrangement of sterols in the plasma membrane.
Identifier: GO:0097036
Parent terms: is a plasma membrane organization; is a regulation of membrane lipid distribution
